blepharocheilodontic syndrome 2
Caenorhabditis elegans, Alliance of Genome Resources disease annotations

A blepharocheilodontic syndrome that has material basis in heterozygous mutation in the CTNND1 gene on chromosome 11q12.

Identifier: DOID:0080346
Synonyms: BCDS2; CTNND1-related condition
Parent terms: is a blepharocheilodontic syndrome
Evidence codes: IEA electronic annotation

Associated genes (1):
- jac-1 (Fibronectin type-III domain-containing protein;Juxtamembrane domain-associated catenin): implicated via orthology, IEA based on CTNND1 (Hsa)
